Structure: lateral Kolbchen lbd
Species: Drosophila melanogaster
Database: Alliance of Genome Resources curated wild-type expression
Description: Laterally located club-like sensory structure found in the mesothoracic and metathoracic segments of the larva.
Identifier: FBbt:00100361
Synonyms: lateral black dot
Parent terms: is a Kolbchen; part of larval thoracic lateral sensory cluster
Child terms with annotated genes: mesothoracic lateral Kolbchen lbd (1); metathoracic lateral Kolbchen lbd (1)

Genes expressed here (3):
- Phm (Peptidylglycine-alpha-hydroxylating monooxygenase): (third instar larval stage, immunohistochemistry) PMID:12642483
- dsx-c73A (doublesex cognate 73A): (embryonic stage 17, RNA in situ) PMID:18351665; (embryonic stage 15, RNA in situ) PMID:18351665; 1 more
- dimm (dimmed): (third instar larval stage, RNA in situ) PMID:12642483; (third instar larval stage, in situ reporter) PMID:12642483

Further genes annotated to more specific terms (1):
Poxn
